Gene list: Horsepox virus HSPV169 (Orthopoxvirus A47 protein)
Species: Homo sapiens
Database: Enrichr library Virus-Host PPI P-HIPSTer 2020
Set type: human proteins that interact, or are predicted to interact, with a virus or viral protein
Resource: http://phipster.org/

Genes (15):
AHCY, ARHGEF4, ESR1, GRB2, SFN, SRC, STAT1, STAT3, VCP, YWHAB, YWHAE, YWHAG, YWHAH, YWHAQ, YWHAZ
